CCNB1
Homo sapiens, Harmonizome dataset Pathway Commons Protein-Protein Interactions

cyclin B1. The protein encoded by this gene is a regulatory protein involved in mitosis. The gene product complexes with p34(cdc2) to form the maturation-promoting factor (MPF). Two alternative transcripts have been found, a constitutively expressed transcript and a cell cycle-regulated transcript, that is expressed predominantly during G2/M phase. The different transcripts result from the use of alternate transcription initiation sites. [provided by RefSeq, Jul 2008] (NCBI Entrez Gene Database, 891)

Link: http://www.ncbi.nlm.nih.gov/gene/891
Set type: interacting protein
Association: protein-protein associations from low-throughput or high-throughput protein-protein interaction data
Measurement: association by data aggregation

Genes (997):
PTMA, SFPQ, CDC20, CDC23, SVIL, SMC1A, GTF3C2, DOCK8, RAVER1, SUPT16H, ZNF638, CNOT12, EIF2D, PUM2, MSH2, GNB1, TRMT1L, LMO7, EIF3I, SMARCC2, ARAP1, MAP2K7, EXOSC6, RPS18, TPR,
MLKL, RAB1A, PCNT, RUNX2, SPC25, ERCC1, NFIC, HNRNPC, BLM, CDCA8, TUBB3, PPP1R12A, PSMD3, NUP54, SF3B4, CENPI, CHD8, ARHGEF1, KIF24, H2BC14, DCTN1, BUB3, MGMT, AURKA, DHX15,
CCNT1, APBB1IP, LAS1L, NSUN5, EPB41L3, MORF4L1, SET, DDX39B, UBA5, EDC4, TRIM21, ITGB3BP, B9D2, ADNP, BZW1, KNTC1, CHD3, RANBP2, LPIN2, CNOT3, BABAM1, NUP50, CTNND1, CABLES2, KIF2B,
PNN, PSMD11, H2AC14, ATM, DOCK1, SEC23B, PPIG, GAPDH, GADD45G, UNC45A, KAT5, RBBP7, SF3A2, SHROOM3, TUFM, RBMX, KHDRBS1, KIFBP, RFC3, RPL22, CCNO, RPL12, MYH9, FERMT1, PSMD12,
WIZ, STIP1, PLRG1, EIF2S1, ECT2, EXOC4, DNAJA1, EEF1A1, BORA, BRD4, KIF2C, SKA1, PIK3R4, PIN1, MAPRE1, SMARCAD1, PALM2AKAP2, TRAP1, RALY, NIPBL, KIF27, CDC27, H2AB1, H2BC12, SUPV3L1,
DSP, ARID1A, IPO5, NEXN, CPSF1, LIMS1, PRPF19, PPP1CC, CCND3, YEATS4, CDK17, GLUD1, PAXIP1, VPS51, RAD21, ZWILCH, NCAPH2, PAK4, GTPBP4, RHOBTB3, SMARCA5, PSMC5, PFKP, ANAPC4, NF1,
CENPL, ELAVL1, SIN3A, H1-1, PSMD13, ARF5, POLR3D, PARVA, GNA14, SRSF2, PRCC, VRK1, NCAPD2, MPP2, RFX5, TGFBR2, CCND1, CCT7, RCC2, PICALM, CCNH, SPRR2A, DDX5, GNB3, C2CD5,
GNAS, PAFAH1B1, SNX2, SNX12, CENPS, PKMYT1, NFKB2, NCOR2, GTF2I, H2BC12L, TRIM28, SF3B1, SIRT1, RBBP4, RPA1, MAGED2, CLASP1, UBE2S, RING1, TWF1, PPP2R5B, DSN1, GSPT1, ENAH, VCP,
CDKN1A, NCAPD3, NUP205, EIF4G2, NUDT21, CCT8, MTA3, ITPR1, RPL13, SYNCRIP, MYBBP1A, G3BP2, MYCN, BCL7C, DOCK5, NSL1, SCRIB, DIDO1, CENPM, PPP1CA, ELP1, PWP1, RPS13, CPSF4, TULP3,
CCNB2, COPB1, MED12L, ANAPC13, ILF2, TBL1XR1, TP73, RPL31, PTBP2, ORC2, HSPA8, MFN1, NUP93, SKP2, NUP210, GMPS, SNRPD3, SPDL1, PUM1, AFG2B, RPL36, RBM39, KNL1, UHRF2, SNRPB2,
PDS5A, AHCTF1, CCNJ, SRP72, CSTF3, CLP1, DMAP1, ACTR3, RNF130, VPS36, H1-5, EP300, TP53BP1, INTS6, HSPA6, NPM1, MAP2K2, HIRA, STAB1, MBD3, PKP3, COPS6, HLTF, EXOC3, NR2F2,
MARK2, NR2F6, CHD4, CPSF3, RPS6KA4, HSPB1, MAGEE2, MAP2K3, GSDME, H3C15, EZR, SCYL2, UBE2Q1, SPTBN1, GNAI2, HNRNPA1L2, TIAL1, EIF5B, TSG101, DTYMK, TMOD3, FUS, HNRNPAB, SKA2, POLR1C,
GOLGB1, GATAD2B, UBQLN1, RPLP0, RTCB, H2BC15, SF3A1, SEPTIN7, ARCN1, UCHL5, CAPZA1, CKS1B, SNUPN, INTS8, ZBTB7C, SQSTM1, H2BC7, NOLC1, PRC1, EHD1, SPECC1, PPP1CB, SPC24, SFI1, BRD8,
FASN, UPF2, CENPT, LDLRAP1, TRRAP, AFG2A, RBM14, NUMA1, CENPK, ANAPC7, DDB1, TSPYL2, ANXA11, RPS6KB2, SMARCE1, GTF3C5, VASP, SRSF1, RXRB, ANLN, CHD1L, SMN2, TUBA1C, WEE1, PPP2R1B,
CHD7, TARDBP, GTPBP1, CDC25A, NDE1, EIF4A3, DYNC1LI1, AAR2, PPP2R5C, GRK2, XPO5, LRWD1, PDLIM7, SNW1, HBS1L, HSPD1, EIF2B4, TNPO1, PPIA, MORF4L2, RPS3, EEF2K, USP24, SNRPD1, PCBP2,
TLN2, API5, MTREX, RNF17, DDX42, DYNC1H1, RFC5, MYO15B, TNFAIP2, TCOF1, INTS12, POLE, NCOR1, EFTUD2, ATR, DDX19A, PSMD2, GTF3C1, NELFCD, MTA2, RBM45, MELK, GEMIN6, EIF4A2, SNRPA,
USP10, COPG2, EIF2S3, CENPH, EWSR1, KIF2A, MAPK15, CDK12, CDC14A, DDX46, EPPK1, SPRR2E, SMC3, METTL13, UBE2C, SSUH2, CHEK1, CCT5, IPO9, HAUS7, HNRNPD, PTBP1, SPTBN2, RNF2, EIF3B,
H2AX, H2BC3, ANXA8, PPP2R5D, NDC80, RIF1, PKM, CTTN, EXOC7, LENG9, PCNA, STAG2, EIF4A1, MED12, TJP1, RALBP1, PRPF6, UBL4A, INTS3, GNB2, HDAC2, PSMC6, TUBGCP2, NSUN2, CNOT10,
CCT3, H2AC4, HSP90AB1, TUBA3E, PPP2R1A, EPN1, PARP4, SNRPE, ACTL6A, CENPE, PSMD4, H2BC17, CKS2, PTTG1, PARP1, SRSF11, TRIP13, DDX41, H2BC11, KANSL1, CCND2, LUC7L2, NUCLEOLIN, RAD18, CSE1L,
SMC2, CDC26, SART1, MACF1, MARCHF5, FZR1, CLINT1, ROCK2, FYTTD1, RAD23A, KIF21A, RBL1, XPO1, SHOC2, RPL8, SRSF5, MVP, TMPO, SETX, PCBP1, CENPO, GMNN, PTBP3, AKAP8, SEH1L,
AHNAK, EIF3G, U2AF1, TAF15, SDHAF2, KPNA2, SMARCD1, RFC2, RBM15, UBE2M, SGO2, NAT10, GTF3C3, POLA1, COPG1, NUP107, SENP3, THOC1, OXSR1, SMCHD1, RBM7, HUWE1, RBBP5, PCF11, PUF60,
RB1, LRRC1, SNAPC4, ERCC6L, YY1, HTATSF1, TUBG1, CDK18, TAF5L, E2F3, STAG1, DDX47, RPS14, BTAF1, SNRNP40, RPL23A, CCNA2, UMPS, GNB4, GEMIN4, YTHDC2, USP39, CDC25C, SHC1, PMF1,
IDE, SRP54, CDC5L, BID, NCAPH, DOCK2, FANCI, HERC5, H2BC9, DHX9, ANAPC11, RPS27, NUP85, TUBA4A, PARVB, AQR, CA2, ANXA7, TAF9, RACGAP1, SRRM2, FEN1, TAF12, CDKN1C, GORASP1,
ACIN1, UBE2K, USP37, NBN, TYMP, RPL24, SGO1, PFKM, CCNB1IP1, HNRNPH1, ABCF1, SNRPA1, DDX17, UBE3D, BRIX1, ZC3HC1, DIAPH1, CDK9, ERAL1, TUBB1, H2AC6, ANAPC5, ILF3, IPO7, HELLS,
COPA, TCP1, CDH1, SNRNP200, SKP1, CCNE1, MAP7, CDK5R1, ANAPC10, EIF3L, TRUB1, SMARCB1, ZW10, PELP1, NUP35, KIF18A, PSMC4, SMARCA2, MAP4, H2AC7, WDR33, RPS25, PSMD1, NUP188, CDC6,
LRRC47, BZW2, DNM2, STK24, PPP2R5E, NUP155, ATRX, VPS33A, RPL7A, HDLBP, USO1, CENPQ, PSMC3, THAP1, H2AC20, RPL3, SEC23A, FOXO1, BRD2, NACC1, DPF2, MNAT1, BCLAF1, FIP1L1, KPNA1,
WDR18, NDEL1, GOLGA2, GADD45B, H2BC13, NR2C2, BIRC5, TANC2, SEC13, HDAC1, ARFIP1, DEPDC7, SMARCC1, EHMT1, MED4, DDX6, RANGAP1, BUB1, TSC1, WDR5, ANXA4, AP2A1, INTS1, LPIN3, DNM1L,
THOC2, ARID4A, U2AF2, RNF32-DT, TRIP12, CABLES1, ANAPC16, INTS13, IK, CPSF7, PABPN1, CDKN1B, SPEN, CSK, GDI2, HSPA12A, EEFSEC, RCOR1, CREBBP, EIF3E, PHGDH, RAD50, SRSF4, H2BC1, POLR3E,
GPS2, UBC, ANAPC2, TLE3, MISP, TOX4, PPL, CORO1C, BAZ1A, PSMC1, SUMO1, CAPZA2, ILK, SRP19, XRCC6, MOK, CDC16, MAPK1, OLA1, HSPA5, EXOSC10, AURKB, RUVBL2, MDN1, CARD10,
DEDD, PRP4K, ORC3, ELF2, CCNE2, NUP153, ARGLU1, FUBP1, BSG, CAND1, DCLK3, TUBB, FLNA, PHF8, DHX8, FBXO5, PELO, CENPN, SPTAN1, NUDC, PRKAG1, CPNE3, H2BC5, POLR2A, POM121,
DRG1, SND1, TRIM29, SUGT1, CLIP1, ACTR1A, WAPL, RBM4, ZNF326, CENPA, FOLR1, DDX1, CDK7, C1QBP, TLE1, SERPINB5, GADD45A, UBE2D1, RBL2, H3C2, H2BC26, YLPM1, UBE2N, NEK9, EBNA1BP2,
RPS19, PLK1, PDS5B, HNRNPA3, CCT2, MAD2L1, HSP90AA1, NUP62, PURA, FIBP, DYNC1LI2, STAT3, SNRNP70, KMT2D, SSBP1, RPL4, PSTPIP2, FANCD2, PKN2, GULP1, NONO, BRCA1, MSH6, PRPF40A, UPF1,
TUBGCP3, PPFIA1, NRF1, CKAP5, CENPP, RFX1, POLR2E, FOXM1, NUP42, SMC4, RUVBL1, CDK13, DDX3X, PLEC, IQGAP1, COPS3, HNRNPF, COPS5, PSMC2, IMPDH2, MAD1L1, ANAPC1, HNRNPU, SCAF8, SRRM1,
H2AZ1, CPSF2, NSF, TAOK1, XRN2, CWC15, H4C6, HIP1R, VPS33B, HNRNPK, AP1B1, CDT1, TPX2, DDX19B, ABCF3, USP48, KIF4A, LMNA, XPO6, CDC73, PPP2R5A, MED16, TTK, PGK1, CHERP,
AP3B1, NUP43, INCENP, CPS1, RIOK1, EXOC2, RBM10, HSP90B1, ARF4, SYMPK, SEC31B, CLASP2, GTF3C4, NUP88, MIS12, NIBAN2, U2SURP, SPRR2B, THRAP3, ACTR2, MEF2C, SF3B3, BCAS2, PPP2CB, NRG1,
SFN, EPS8L2, CCT4, KIF11, NUP160, PRPF8, UBN1, RBM17, KDM1A, DDX21, DDX23, PAK1, CDK3, DIAPH3, HNRNPR, SP1, SEPTIN9, CDKN2AIP, RAE1, FHOD1, CCNF, NUP58, HNRNPM, H2AC19, SF3A3,
MATR3, LMNB1, CDK5, FAF1, PBRM1, PRKDC, VIM, MAP2K4, SF3B2, GATAD2A, CNOT1, ARFGEF2, MLH1, DDX39A, BRD7, EHD4, CDCA5, GCN1, EXOC5, SRSF3, KPNB1, DNAJC13, CDK2, YBX3, COPB2,
PABPC1, H3-3A, SRSF6, RPL19, MDC1, H3-4, BUB1B, DCTN2, CTNNA1, SRP68, ANXA8L1, RFC4, NUP98, H2BC21, PPM1D, ETF1, LRRC40, CDC25B, PRPF3, MRE11, NCAPG2, GTSE1, POGZ, ACTB, CUL1,
MASTL, EIF2S2, PDCD6IP, UBE2E1, POLD1, YWHAE, HNRNPA1, LPIN1, NCAPG, ZWINT, SRSF7, ESPL1, ITPK1, KTI12, SREK1, TUBB4B, PBK, RAB1B, NUP133, TLN1, NUF2, AAAS, NELFB, SEC24C, PLK3,
NUP37, HNRNPA2B1, PPP2CA, ARHGEF2, EIF3H, EXOC1, WRNIP1, REPS2, PSMA6, CDK1, RPTOR, TUBGCP4, NUP214, HNRNPA0, HIC2, CAPG, CENPF, PTCH1, CCT6A, NUMB, TMEM94, ETV6
